Organism: Rattus norvegicus
Source: Alliance of Genome Resources disease annotations
Evidence codes: IEA electronic annotation

Associated genes (7):
- Atp7a (ATPase copper transporting alpha): implicated via orthology, IEA based on ATP7A (Hsa)
- Efemp1 (EGF-like fibulin extracellular matrix protein 1): implicated via orthology, IEA based on EFEMP1 (Hsa)
- Efemp2 (EGF-like fibulin extracellular matrix protein 2): implicated via orthology, IEA based on Efemp2 (Mmu)
- Eln (elastin): implicated via orthology, IEA based on ELN (Hsa)
- Fbln5 (fibulin 5): implicated via orthology, IEA based on FBLN5 (Hsa), Fbln5 (Mmu)
- Ltbp1 (latent transforming growth factor beta binding protein 1): implicated via orthology, IEA based on LTBP1 (Hsa)
- Ltbp4 (latent transforming growth factor beta binding protein 4): implicated via orthology, IEA based on Ltbp4 (Mmu)

Further genes annotated to more specific terms (9):
- Aldh18a1 (aldehyde dehydrogenase 18 family, member A1)
- Atp6v0a2 (ATPase H+ transporting V0 subunit a2)
- Atp6v1a (ATPase H+ transporting V1 subunit A)
- Atp6v1e1 (ATPase H+ transporting V1 subunit E1)
- Atp7b (ATPase copper transporting beta)
- Mapre2 (microtubule-associated protein, RP/EB family, member 2)
- Pycr1 (pyrroline-5-carboxylate reductase 1)
- Pycr2 (pyrroline-5-carboxylate reductase 2)
- Tubb5 (tubulin, beta 5 class I)

Disease: cutis laxa
A skin disease characterized by loose, hanging, wrinkled skin lacking in elasticity.
Identifier: DOID:3144
Synonyms: dermatolysis; dermatomegaly; loose skin
Parent terms: is a connective tissue disease; is a Genetic Skin Diseases
Child terms with annotated genes: autosomal dominant cutis laxa (3); occipital horn syndrome (2); wrinkly skin syndrome (1); multiple benign circumferential skin creases on limbs (2); Autosomal Recessive Cutis Laxa (9)
